Organism: Homo sapiens
Source: miEAA, miRTarBase mature

microRNAs (5):
hsa-miR-489-3p hsa-miR-124-3p hsa-miR-155-5p hsa-miR-21-5p hsa-miR-598-3p

microRNA set: SPIN1
